Transcription factor: ZNF630 (zinc finger protein 630)
Species: Homo sapiens
Database: ChEA3 tissue library, retina
Content: genes co-expressed with the factor in samples of this tissue

Co-expressed genes (300):
MROH7 VWA3B AC079753.4 PPIAL4G RPL3L PLA2G7 GNRHR2 SLC38A6 TOGARAM2 KLHL33 AL596220.1 NECTIN4-AS1 ZNF571 TDRD12 OPHN1 AC073065.3 ANKLE1 ZNF675 BTNL9 AL354828.1 RP11-159F24.2 SLC9A4 PPP5D1P HERC2P5 CD1A
REXO1L1P CCT6B MACC1 RPL23AP82 MGAT4C RP11-153M7.3 DNAH3 MTCO3P17 HERC2P8 KRT26 RP5-1000K24.2 CTC-281F24.3 ZNF383 SHISAL2A ITK LINC02898 RHOH C4orf36 SPINK1 MS4A10 C10orf53 FAM120C AL356289.1 MTND5P32 OR7E94P
SCIMP FAM221A FAM169BP AC009299.4 GYG2P1 OR4A14P RP11-307A17.2 KCNJ15 CCL5 GSTO2 RP11-566K19.12 POU2AF1 NAALADL2 SKINT1L HHLA2 ATP5MGL KCNMB1 PNLIPRP1 NLRP8 UGT2B15 MTND6P14 CEACAM22P KIR3DX1 RP11-421K23.1 TMPRSS11BNL
FBXO24 SLC19A3 ADAM29 LIMS3 ACSM2A SCML4 PRND HYKK NUDT9 ACSM2B ZNF396 STRC GLIPR1L2 ZNF19 TRPV3 GOLGA2P11 TAC4 APOB FAM47E KCNJ6 POTEC ZNF506 MOSPD2 LST1 FAR2P1
CFAP54 MTCO3P13 ASB4 KIF6 TMEM182 RP11-74M13.4 SLC14A2 SCGB3A2 GABRP BTBD19 ATP10B MUC3A AL023806.1 IFIT2 C5AR1 GRAMD4P3 HHLA1 CDH26 SLC35E3 CORIN GSTM2 APOL4 TPTEP1 KLHL6 HLA-F
CFAP92 ACSM5P1 EYA3 UGT1A1 CYP2B6 TPH2 ACKR2 AL138479.3 TMC2 ALPK1 IKZF3 WHAMMP2 OLA1P3 MTCO2P12 OR11A1 DUX4 ZNF554 NLRP11 ANKRD26P1 SEL1L2 ZNF670-ZNF695 GRIN2B TCAF2 IL12RB1 ATAD3C
CYLC2 CCDC122 CYSLTR1 POTEB WFDC11 TSLIG3C ORC4 CYP46A1 USP17L11 MUCL3 GBP4 ITIH6 ANKRD20A19P SHC4 MYLK3 PCDHA4 CHST12 FCGR2B TMEM212 TARM1 S100A7A GALR1 CD226 ALG11 TBC1D8B
CD180 RP4-771M4.2 SLC11A1 PIK3C2G FBXO15 TPM4P1 SPTLC3 ANKRD20A3P L2HGDH XAF1 AGBL1 ZSCAN30 TIGIT MX2 FAM153B TNFRSF9 IQCF3 EPB41L4A ZNF665 PARP15 TMEM116 PXYLP1 SPC25 ABCC9 ZNF519
ADAMTS4 WTIP C16orf54 ABO NOS1 SULT1B1 MS4A2 RP11-368M16.3 RP11-402K9.1 ZNF556 RP11-526A4.1 AC004980.9 C5AR2 VNN3P MTCO3P31 IL36B RP11-104C4.6 INO80C LPAL2 MC2R RP11-169D4.4 ANKS4B NHSL2 ARHGAP28 NADSYN1
FCRL5 LRRC77P B3GALT5 IDO2 HTN3 FFAR4 CNR2 MTCO1P1 SHISA9 CYB5R4 NFX1 CCDC144NL PTPRC RP11-1217F2.17 ZNF493 HELB FIRRM MYCBPAP FAM124B HNRNPA1P23 KLF8 MARK2P4 PLA2G4D ZNF44 MTND5P11
SLFN12L OR7A5 TMEM213 EFHC1 ATP9B NXNL2 EPPIN LRRC74B CCDC30 IQCF1 CCL22 ASTN2 USHBP1 ANKRD30B C12orf76 COL28A1 KATNAL2 ANKRD13C-DT MAB21L3 SLC44A3-AS1 RP11-504P24.3 ANXA13 MUC12 CFAP251 CFAP69
RNF125 NCKAP1L GPX6 ZNF585B LHFPL5 MORC4 KLK2 ANKEF1 TMEM78 PCDHB1 REL GDPGP1 OR1C1 TRPM8 PRRG3 DYNAP OLR1 CPN2 CRYBB2P1 FCN1 CHMP1B2P CASP10 RP11-9J18.1 SULT2A1 ADH4
